microRNA set: dichotomous subdivision of terminal units involved in salivary gland branching (GO:0060666)
Species: Mus musculus
Database: miEAA, GO Annotations indirect mature

microRNAs (19):
- mmu-miR-466m-3p
- mmu-miR-467g
- mmu-miR-301b-3p
- mmu-miR-466e-3p
- mmu-miR-17-5p
- mmu-miR-466a-3p
- mmu-miR-466c-3p
- mmu-miR-124-3p
- mmu-miR-340-5p
- mmu-miR-297b-3p
- mmu-miR-3076-5p
- mmu-miR-466d-3p
- mmu-miR-466b-3p
- mmu-miR-181a-5p
- mmu-miR-15a-5p
- mmu-miR-200a-3p
- mmu-miR-466o-3p
- mmu-miR-466p-3p
- mmu-miR-1b-5p
